arhgef7
Homo sapiens, Harmonizome dataset GeneRIF Biological Term Annotations

Rho guanine nucleotide exchange factor (GEF) 7. Rho GTPases play a fundamental role in numerous cellular processes triggered by extracellular stimuli that work through G protein coupled receptors. The encoded protein belongs to a family of cytoplasmic proteins that activate the Ras-like family of Rho proteins by exchanging bound GDP for GTP. It forms a complex with the small GTP binding protein Rac1 and recruits Rac1 to membrane ruffles and to focal adhesions. This protein can induce membrane ruffling. Multiple alternatively spliced transcript variants encoding different isoforms have been described for this gene. [provided by RefSeq, Jul 2008] (NCBI Entrez Gene Database, 8874)

Set type: biological term
Association: gene-biological term associations from literature-supported statements describing functions of genes
Measurement: association by literature curation

Genes (7):
- PODXL (podocalyxin like)
- ARHGEF7 (Rho guanine nucleotide exchange factor 7)
- TAX1BP3 (Tax1 binding protein 3)
- LRRK2 (leucine rich repeat kinase 2)
- NHERF1 (NHERF family PDZ scaffold protein 1)
- RAC1 (Rac family small GTPase 1)
- EZR (ezrin)
